Organism: Drosophila melanogaster
Source: Alliance of Genome Resources disease annotations
Evidence codes: IEA electronic annotation

Associated genes (1):
- Tfb5 (Transcription factor B5): implicated via orthology, IEA based on GTF2H5 (Hsa)

Disease: photosensitive trichothiodystrophy 3
A photosensitive trichothiodystrophy that has material basis in homozygous or compound heterozygous mutation in the GTF2H5 gene on chromosome 6q25.3.
Identifier: DOID:0111871
Synonyms: trichothiodystrophy, complementation group A; TTD3; TTDA
Parent terms: is a autosomal recessive disease; is a photosensitive trichothiodystrophy
